Organism: Homo sapiens
Source: ChEA3 tissue library, retina
Content: genes co-expressed with the factor in samples of this tissue

Co-expressed genes (300):
CEP350, MPHOSPH9, BIRC6, KIAA1586, ZNF678, BDP1, CDKAL1, ZNF124, RC3H1, ERCC6L2, H2BC8, USP34, LCOR, ATAD2B, H4C3, RIF1, RANBP2, ANKRD26, CEP295, CENPC, GPATCH2, ANKRD36C, TPR, ZNF638, DENND1B,
ZNF141, ATM, XRN1, ZNF644, TBL1XR1, N4BP2, LCORL, MTCL3, KRT18P6, ZGRF1, ALG10, GUSBP2, TTN, COP1, TAF1B, AFG2A, AC159540.14, MAP3K4, NFXL1, KRIT1, RBM12B, STXBP5L, TAS2R64P, AHCTF1, YAF2,
SLC38A9, MSH2, BARD1, RNGTT, FANCL, H2AC8, H1-5, HMBOX1, ZMYM2, ZNF462, TUBA5P, KDM5A, RP11-1264N5.1, H2BC4, H4C5, QSER1, AF131215.1, PAPOLG, ADGRV1, AKT3, CASP8AP2, ANKRD36, H2BC5, COX6CP10, AC092835.2,
WDR74, ZSCAN12, FOXN2, ZNF484, RBM15, RIMBP3C, GUCY1A2, HINT1P2, RP5-1021I20.4, DST, PTBP2, DCP2, MTX3, CNTLN, NUDT19P4, AC083862.6, LARP1B, ZSCAN23, NUP153, NECAP1P2, GCFC2, ANGEL2, GUSBP9, ZDHHC21, MDM4,
H1-4, ATR, SP3, USP37, GPR22, CHD1, ZNF107, H2AC16, AC092881.1, TAS2R30, NAA35, NIPBL, PRORSD1P, H4C4, H3C11, CCDC138, CEP97, SNX13, NPAT, CXCR6, RP11-1023L17.1, NDUFAF7, HADHAP1, AC007256.5, PHF14,
OXNAD1, NHLRC2, DNM1P47, RP11-74E24.2, ASH1L, ZNF148, TAF13P2, FARP2, GAPDHP46, PCF11, PMS1, SRBD1, H2BC3, PTPDC1, H1-2, INSM2, H3C12, PDS5B, H2AC18, CAND1, TAS2R18P, WDR33, PLLP, BLOC1S5, RALGAPA1P1,
GUF1, ZNF184, RP11-33B1.1, INTS7, SETX, THUMPD2, ARID4B, POU2F1, SMU1, RP11-491H9.4, CNTRL, RAB39A, DDX50P1, C10orf105, RP11-124L9.1, FBXL4, ODR4, TASOR, TMEM170B, GDI2P2, SP4, HAUS1P3, HELLS, TAS2R13, TBC1D31,
GPRIN3, AC006042.8, ZNF292, ZNF736, SPAST, ZBTB44, MSH6, ZNF518A, PLCL2, VPS54, RPS6KC1, RP11-568G11.4, FAM185A, ZBTB37, RO60, CLHC1, BMS1P2, ZNF670, PCDHA5, PKN2, ENAH, SPATA1, PTPN4, PCM1, FANCM,
ROCK2, RIMKLBP2, DENND4C, H2AC6, ZNF680, HSPE1P11, ELOVL2, RASGEF1B, H2BC27P, CEP57L1, LRBA, PIBF1, CHCHD4P5, MDN1, INO80D, NCBP1, RP11-393I2.2, BRCA2, SKIL, H3C1, HNRNPA1P29, KIAA1958, TPP2, PSMG4, THADA,
RP11-480I12.2, TMEM161B, AC000367.1, TAS2R19, TNPO1, JARID2, ATL2, ZRANB3, ZNF138, KCNA3, ZNF717, AGL, ZNF669, EGLN3P1, STAG1, PHF3, AC074367.1, RP11-974F13.5, TAS2R14, H3C2, RP11-216N14.7, RNF138P1, DNA2, WRN, TGS1,
TAS2R46, TEX15, RFX3, TRMT11, ACVR2A, TUT4, SEC22A, GSTCD, PCDHA3, PSPC1, GADD45G, ANGPTL3, RP11-500K19.2, AC079807.3, HNRNPU, PPP6R3, GPR18, TRIM33, WDR41, IPO9, ZBTB11, SELENOI, SUV39H2, ZNF852, WDFY3,
CENPP, TAS2R15P, HACE1, AC002429.4, CLDN20, FRYL, TAS2R12P, RP11-10G15.4, HLA-Z, CCNT1, PRKDC, KIF27, RP11-213G2.3, CEP85L, NVL, RAB3GAP2, MSH3, SLC25A39P1, SUGT1, TTC21B, RADIL, PRR4, FASTKD1, FABP7P1, TASOR2

Transcription factor: ZNF451 (zinc finger protein 451)
